Organism: Homo sapiens
Source: Harmonizome dataset ENCODE Transcription Factor Binding Site Profiles
Set type: transcription factor binding site profile
Association: gene-transcription factor binding site profile associations by binding of transcription factor near transcription start site of gene in cell line
Measurement: transcription factor DNA-binding by ChIP-seq

Genes (2168):
AAAS AADACL4 AAK1 AAR2 AARS1 AARS2 ABCA11P ABCA15P ABCA17P ABCA3 ABCA4 ABCA7 ABCB6 ABCB8 ABCC2 ABCC4 ABCC8 ABCD3 ABCE1 ABCF3 ABCG1 ABCG2 ABHD17B ABHD2 ABI3BP
ABL1 ABL2 ABLIM1 ABRACL ABRAXAS1 ABT1 ABTB1 ABTB2 ACAD10 ACAD9 ACADVL ACAP2 ACAT2 ACBD7 ACE ACER2 ACLY ACOT2 ACOT8 ACP6 ACSS2 ACTA2 ACTB ACTG2 ACTL10
ACTN3 ACTR1A ACTR1B ACTR2 ACVR2A ACYP2 ADAM17 ADAM19 ADAM9 ADAMTS12 ADAMTS17 ADAMTS8 ADAMTSL1 ADAT3 ADD2 ADD3 ADGRF3 ADHFE1 ADI1 ADM ADORA3 ADRA1A ADRB2 ADRM1 ADSS1
ADSS2 AEBP2 AEN AFF1 AFTPH AGA AGAP3 AGFG1 AGFG2 AGL AGMAT AGO2 AGO3 AGPAT1 AGPAT4 AGTPBP1 AGTRAP AGXT2 AHCY AHCYL1 AHCYL2 AHI1 AHI1-DT AHR AHSA1
AHSG AHSP AIFM2 AIG1 AIMP2 AIRIM AKAP19 AKAP6 AKNA AKR1C1 AKR1E2 AKT1S1 ALAD ALCAM ALDH1B1 ALDH3A2 ALDH3B1 ALDH5A1 ALDH6A1 ALG13 ALG14 ALG2 ALG8 ALKBH3 ALPK2
ALS2 ALX3 AMBP AMBRA1 AMD1 AMDHD2 AMOT AMOTL1 AMT AMZ2 ANAPC10 ANAPC16 ANAPC5 ANGPTL4 ANKAR ANKRD1 ANKRD12 ANKRD13C ANKRD13C-DT ANKRD33 ANKRD39 ANKRD40 ANKRD46 ANKRD53 ANKS1A
ANO6 ANO8 ANP32E ANXA11 ANXA2 ANXA2R ANXA7 AP1AR AP1G1 AP1M1 AP2B1 AP2S1 AP3D1 AP3M2 AP3S2 AP4B1 AP4M1 AP5S1 AP5Z1 APBA1 APBB3 APLF APLP2 APOBEC3A APOC1P1
APOL2 APOL3 APOLD1 APOO APPBP2 APPL1 APRT ARAP2 ARAP3 ARCN1 ARF1 ARF4 ARFGAP2 ARFIP2 ARGLU1 ARHGAP19 ARHGAP19-SLIT1 ARHGAP22 ARHGAP24 ARHGAP29 ARHGAP31 ARHGAP33 ARHGAP35 ARHGAP4 ARHGEF10
ARHGEF12 ARHGEF26 ARHGEF26-AS1 ARHGEF40 ARHGEF9 ARID3A ARID3B ARID4A ARID4B ARID5B ARIH2 ARIH2OS ARK2N ARL15 ARL16 ARL2 ARL2-SNX15 ARL4A ARL5A ARL5B ARL6IP1 ARL6IP6 ARMC5 ARMCX3 ARMH3
ARPC3 ARPC5 ARRDC2 ARRDC3 ARRDC4 ARSH ARSK ART3 ASAP1 ASB16-AS1 ASB5 ASB6 ASCC1 ASF1B ASNSD1 ASPA ASPM ASS1 ASXL2 ATAD2 ATAD2B ATAD3A ATF1 ATF5 ATF6
ATF6B ATF7IP ATG2B ATG4A ATG4C ATG4D ATG9B ATL2 ATL3 ATOH7 ATP10D ATP1A1 ATP1B1 ATP2A2 ATP2B4 ATP5F1B ATP5F1D ATP5MC1 ATP5MC2 ATP5ME ATP5MG ATP6V0A1 ATP6V0A4 ATP6V0D1 ATP6V0E1
ATP6V1B2 ATP6V1D ATP6V1E2 ATP6V1G1 ATP8B5P AUP1 AURKAP1 AVPI1 AWAT2 AXIN2 B3GALT2 B3GNT5 B4GALNT1 BABAM1 BACE1 BAG2 BAK1 BANF1 BANF2 BAZ1B BAZ2A BBLN BBS10 BBS7 BBX
BCAP29 BCAR1 BCAR3 BCAS2 BCAT1 BCKDHB BCL10 BCL2A1 BCL2L1 BCL2L11 BCL9 BCL9L BCLAF1 BCO1 BCS1L BDKRB2 BDNF BEND6 BEND7 BEST1 BET1L BFAR BFSP1 BHLHE40 BHMT2
BICD1 BICDL1 BID BIRC2 BIRC6 BLCAP BLMH BLOC1S2 BLOC1S3 BLOC1S6 BLVRA BLVRB BMAL1 BMF BMP2 BMP4 BMS1 BNC2 BNIP1 BNIP3 BOC BORCS6 BORCS7 BORCS7-ASMT BPIFA1
BRAP BRF1 BRINP1 BRIP1 BRMS1 BRMS1L BSG BTAF1 BTBD18 BTBD19 BTBD7 BTD BTF3L4 BTN2A3P BTN3A1 BTN3A3 BTRC BUB3 C10orf67 C11orf40 C11ORF48 C11orf58 C12orf57 C15orf61 C16orf95
C17orf67 C18orf54 C1GALT1 C1orf146 C1orf216 C1orf220 C1orf50 C1orf56 C1orf74 C1QB C1QBP C1QC C1QTNF2 C1QTNF9B C1S C20orf141 C20orf96 C21orf58 C22orf46P C2CD3 C2CD5 C2orf76 C3AR1 C3orf62 C5orf15
C5orf34 C5orf52 C6orf132 C6orf89 C9orf43 C9orf85 CABYR CACTIN CADPS2 CALB1 CALB2 CALD1 CALHM3 CALHM4 CALHM5 CALM3 CALML4 CALU CAMK2A CAMK2D CAMSAP1 CANX CAPN2 CAPN7 CAPNS2
CARD16 CARD6 CARD8 CARD8-AS1 CARF CARMIL1 CARMN CASC3 CASKIN1 CASKIN2 CASP10 CASP14 CASP4 CASP9 CASQ1 CASQ2 CASS4 CASTOR1 CATSPERG CAV2 CBFB CBLL1 CBR1 CBR3 CBX1
CC2D1B CC2D2B CCDC102B CCDC12 CCDC121 CCDC122 CCDC126 CCDC138 CCDC142 CCDC159 CCDC167 CCDC174 CCDC18 CCDC186 CCDC191 CCDC197 CCDC32 CCDC34 CCDC50 CCDC69 CCDC7 CCDC80 CCDC83 CCDC86 CCDC88A
CCDC89 CCDC9 CCDC92 CCKAR CCL2 CCL7 CCL8 CCM2 CCNB1IP1 CCND1 CCND3 CCNG1 CCNI CCNK CCR1 CCSER2 CCT3 CCT6A CCT7 CCT8 CD109 CD14 CD163 CD163L1 CD248
CD300A CD320 CD37 CD4 CD68 CD99P1 CDC14B CDC20B CDC25B CDC25C CDC26 CDC37L1 CDC42BPA CDC42EP5 CDC42SE1 CDC7 CDC73 CDCA2 CDCA3 CDCA8 CDH13 CDH6 CDIP1 CDK1 CDK13
CDK15 CDK16 CDK17 CDK19 CDKL1 CDKN1B CDKN1C CDKN2A CDKN2B-AS1 CDKN2C CDKN3 CDNF CDS2 CDV3 CEBPZ CELSR1 CELSR3 CENPF CENPL CENPN CEP112 CEP120 CEP135 CEP152 CEP170
CEP20 CEP43 CEP70 CEP78 CEP85L CEP95 CES1P2 CFAP210 CFAP276 CFAP410 CFAP43 CFAP74 CFH CFLAR CH25H CHAC1 CHD1L CHD2 CHD3 CHD4 CHD6 CHEK1 CHGA CHIC2 CHIT1
CHM CHML CHMP1B CHMP3 CHMP4A CHPF2 CHRAC1 CHRNA1 CHRNB1 CHST7 CHTF8 CIAO2A CIBAR1 CIBAR1-DT CIDEB CIITA CIRBP CIRBP-AS1 CISD1 CISD2 CIT CITED2 CKAP2 CKAP4 CKLF
CKLF-CMTM1 CLASP2 CLCC1 CLCF1 CLCN3 CLDN12 CLDN16 CLDN22 CLDN24 CLDN25 CLDND1 CLDND2 CLEC14A CLEC2B CLEC7A CLHC1 CLINT1 CLIP4 CLK1 CLN5 CLOCK CLTC CLTCL1 CLU CMAS
CMC2 CMPK1 CMTM1 CMYA5 CNBP CNDP2 CNGB1 CNN3 CNOT10 CNOT3 CNOT7 CNPPD1 CNST COG3 COG5 COG8 COL12A1 COL13A1 COL16A1 COL27A1 COL4A1 COL4A2 COL5A2 COL6A4P1 COLEC12
COMT COPG2 COPS2 COPS3 COPS6 COPZ1 COQ7 COQ8A COQ8B CORO1C COX14 COX16 COX20 COX6B1 COX8A CPA4 CPEB2 CPEB3 CPEB4 CPED1 CPN1 CPN2 CPNE6 CPO CPS1-IT1
CPT2 CPXM1 CRABP2 CRADD CREB3 CREB3L2 CREBL2 CREBZF CRISPLD1 CRPPA CRTAM CRTC2 CRY1 CRYAA CRYAB CRYBA2 CRYBB2P1 CRYBB3 CRYGA CRYGN CRYGS CRYM CRYZ CSAG1 CSDC2
CSDE1 CSF1 CSH1 CSHL1 CSK CSNK1A1 CSNK1G3 CSPG4 CSRNP3 CSRP2 CSTF2T CSTF3 CSTPP1 CTBP2 CTBS CTCF CTF1 CTH CTNNA1 CTNNAL1 CTSC CTSO CTSS CTTNBP2NL CTXN3
CUTA CWC22 CWC25 CWC27 CXCL14 CXCL8 CXCR2P1 CXorf58 CXXC1P1 CYB561A3 CYB5R2 CYCS CYLD CYP1B1 CYP20A1 CYP27C1 CYP2R1 CYP39A1 CYP46A1 CYREN CYRIB CYTH1 CYTH4 DAAM2 DAB2
DAB2IP DACT1 DACT3 DAD1 DANCR DAP3 DAPK2 DAPK3 DARS2 DAW1 DBF4 DBF4B DBI DBP DCAF11 DCAF12L2 DCAF5 DCLRE1B DCN DCP1A DCUN1D3 DCX DDB2 DDIT4 DDR2
DDX12P DDX18 DDX19A DDX21 DDX24 DDX27 DDX39A DDX3X DDX41 DDX5 DDX53 DDX60 DEAF1 DECR1 DEFA10P DEFB122 DEFB132 DEFB134 DEK DENND1A DENND1B DENND2D DENND4C DENND5A DENND6A
DEPTOR DGCR2 DGCR5 DGCR6L DGKA DGKI DGUOK DHFR2 DHRS12 DHRS3 DHRS7 DHRS9 DHRSX DHX29 DHX38 DHX40 DHX8 DIRAS1 DIRAS2 DISP1 DKC1 DKFZP434A062 DKK1 DLEU1 DLEU2
DLG4 DMAC2 DMGDH DMTF1 DMXL1 DNAH5 DNAH8 DNAI1 DNAJA1P5 DNAJB12 DNAJB13 DNAJB2 DNAJB4 DNAJC2 DNAJC21 DNAJC25 DNAJC25-GNG10 DNAJC7 DNASE2B DNM3OS DNMBP DNPH1 DOCK11 DOCK4 DOCK7
DOHH DOK4 DOLPP1 DONSON DPH1 DPH3 DPM1 DPP4 DPRXP4 DPY19L3 DPYD DPYS DRC7 DRC8 DRGX DSE DSEL DST DSTN DTL DUS4L DUSP1 DUSP11 DUSP14 DUSP16
DUSP23 DUSP6 DYM DYNC1H1 DYNLRB1 DYNLRB2 DYNLT3 DYRK1A DYRK3 DZIP1 E2F4 E2F6 EAF1 EAF2 EAPP EARS2 ECH1 ECHDC1 ECM2 ECPAS EDC4 EDEM2 EDEM3 EDRF1 EEA1
EEF1A1 EEF1AKMT3 EEF1G EEF2 EEF2K EEIG2 EFCAB11 EFNA4 EFNA5 EFNB1 EFNB2 EFR3B EFS EGLN3 EHD4 EID2B EIF1AD EIF2A EIF2AK3 EIF2B3 EIF2B5 EIF2S1 EIF3A EIF3D EIF3F
EIF4A3 EIF4B EIF4E EIF4ENIF1 EIF5 EIF5A2 EIF5B EIF6 ELAC1 ELAC2 ELAPOR1 ELFN2 ELL ELMO3 ELOVL1 ELOVL6 ELP2 EMC10 EMC4 EMC9 EME1 EMG1 EML3 EMP1 ENAH
ENC1 ENO1 ENO1-AS1 ENOSF1 ENOX2 ENPP5 ENSA ENTPD1 ENTPD7 EOLA2 EPB41 EPB41L2 EPB41L4A-AS1 EPHX2 EPM2AIP1 EPN1 EPO EPRS1 EPS15L1 EPSTI1 ERBB4 ERCC1 ERCC4 ERCC5 ERCC6
ERCC6L ERCC6L2 ERCC6L2-AS1 EREG ERMN ERRFI1 ERVV-1 ESCO1 ESPL1 ESYT1 ETFB ETS2 ETV1 ETV5 EVA1A EVC EVI5L EWSR1 EXO1 EXOC3L1 EXOC4 EXOC6B EXOC8 EXOSC1 EXOSC4
EXTL2 EXTL3 EYA1 EZH1 F2RL1 F2RL2 FABP4 FAF2 FAM110A FAM111A FAM114A2 FAM117A FAM120A FAM120AOS FAM13B FAM151B FAM167A FAM168B FAM171A2 FAM171B FAM181A FAM184A FAM193B FAM204A FAM215A
FAM216A FAM218A FAM219A FAM221B FAM222A FAM3C FANCC FANCG FANCI FAP FARP2 FAS FAS-AS1 FASTKD5 FAT4 FBRS FBXL14 FBXL17 FBXL20 FBXL4 FBXO11 FBXO15 FBXO16 FBXO3 FBXO30
FBXO4 FBXO40 FBXO46 FBXO48 FBXO9 FBXW11 FBXW12 FBXW4P1 FCAMR FCGRT FCHSD2 FCRLB FDX1 FECH FEM1A FEM1B FEM1C FEN1 FERD3L FERMT2 FEZF2 FGD2 FGF11 FGF12 FGF14
FGF18 FGF5 FGFBP3 FGFR1OP2 FGG FGL2 FH FHIP1A FHIP1B FHIP2A FIBIN FIGN FIRRM FKBP10 FKBP11 FKBP15 FKBP5 FLCN FLI1 FLJ37035 FLJ40194 FLJ42102 FLNC FLVCR1 FLVCR1-DT
FLYWCH1 FMC1 FMN1 FMO1 FMO4 FN1 FNDC3B FNTA FOS FOSL1 FOXD1 FOXL1 FOXN2 FOXO3 FOXP4 FRG1 FRG1BP FRMD5 FRMD6 FRRS1 FRS3 FRY FSBP FTL FTLP10
FTSJ1 FTSJ3 FTX FUCA2 FYN FZD1 G3BP1 G3BP2 GAA GAB2 GAB3 GABARAPL1 GABPB1 GABPB1-IT1 GABPB2 GABRR2 GABRR3 GADD45A GADD45B GAGE2C GAGE2E GAGE4 GAGE5 GAGE7 GAK
GAL3ST4 GALK2 GALM GALNT16 GALNT6 GANC GAPDH GAPDHS GAR1 GARIN2 GARIN5A GART GAS2 GAS2L3 GAST GATB GBP1 GBP3 GBP6 GCC2 GCK GCLC GCLM GCNT1 GCSH
GDI2 GDPD1 GDPD4 GFER GFI1 GFM2 GGA2 GGCT GGPS1 GGT7 GH1 GH2 GHITM GIMAP6 GIMAP8 GINS3 GIPC2 GJA1 GJA3 GJB2 GJD4 GKN1 GLA GLCCI1 GLIPR1
GLIPR1L1 GLIPR1L2 GLIS1 GLMP GLO1 GLRX GLRX2 GLRX3 GLS GLTP GLUD1 GM2A GMCL1 GMCL2 GMPR2 GNA12 GNAL GNAS-AS1 GNB1L GNE GNG11 GNG2 GNG5 GNPDA1 GNPNAT1
GNRH1 GOLGA1 GOLGA2 GOLGA7 GOLGB1 GOLIM4 GOLPH3L GOLT1B GOPC GORASP2 GOT1 GPALPP1 GPC1 GPC3 GPCPD1 GPER1 GPHN GPM6B GPN1 GPN3 GPR107 GPR135 GPR137B GPR137C GPR141
GPR149 GPR151 GPR157 GPR176 GPR183 GPR25 GPR39 GPR62 GPR75 GPR75-ASB3 GPRASP3 GPRC5B GPSM1 GPT2 GPX3 GPX4 GPX7 GPX8 GRB10 GRB2 GRK4 GRK5 GSR GSTA1 GSTA2
GSTA4 GSTO1 GSTP1 GTF2A1 GTF2E1 GTF2F1 GTF2F2 GTF3C6 GTPBP1 GTPBP10 GTPBP2 GTPBP3 GUCY1B1 GULP1 GXYLT2 GYG1 GYPB GYPC H1-1 H1-2 H1-3 H1-4 H2AC13 H2AC20 H2AC21
H2AC4 H2AC6 H2AC7 H2AC8 H2AZ2 H2BC10 H2BC21 H2BC3 H2BC4 H2BC5 H2BC6 H2BC7 H2BC8 H2BC9 H3C1 H3C10 H3C2 H3C3 H3C4 H3C6 H3C7 H3C8 H4C1 H4C11 H4C16
H4C2 H4C4 H4C7 H4C8 HACD2 HACD4 HACL1 HADH HADHA HADHB HAO2 HAUS3 HAUS8 HBD HBS1L HCFC1 HCG25 HDGF HDGFL2 HDIP1 HEATR5A HECA HECTD1 HECTD2 HECTD3
HECTD4 HECW2 HEG1 HELB HEPACAM HEPN1 HERC1 HEYL HGFAC HGS HHEX HHIPL2 HIBCH HINT1 HINT2 HIPK1 HIRA HIRIP3 HIVEP1 HK2 HK3 HLA-DRB6 HLA-E HMBOX1 HMGA2
HMGCR HMGN1 HMGN2P46 HMGN4 HMGXB4 HMMR HMOX1 HNMT HNRNPC HNRNPD HNRNPH1 HNRNPH2 HNRNPK HNRNPLL HNRNPR HNRNPUL1 HNRNPUL2 HNRNPUL2-BSCL2 HOMER1 HOXA11 HOXA11-AS HP1BP3 HPF1 HPS1 HPS4
HRH1 HSD17B12 HSP90AB1 HSP90B1 HSPA14 HSPB2 HSPB2-C11orf52 HSPB3 HSPB6 HSPB8 HSPD1 HSPE1 HSPE1-MOB4 HTATIP2 HTR1D HTR2A HTR7 HTRA2 HYAL3 HYCC1 IARS1 IBA57 IBTK ID2 IDE
IDH1 IDH2 IFI16 IFI27L1 IFI44L IFI6 IFIT1 IFIT1B IFIT2 IFIT3 IFNAR1 IFNGR2 IFRD1 IFT74 IFT88 IGF1 IGF2BP2-AS1 IGFALS IGFBP4 IGFLR1 IKBKE IKBKG IKZF2 IL10 IL12A
IL15 IL17RE IL1A IL22 IL3 IL31RA IL32 IL33R IL34 IL4I1 IL5 IL6 IL6R IL6ST IL7R ILF3 ILRUN IMMP2L IMMT IMP3 IMPG1 INAFM1 INCENP INF2 INHBA
INIP INMT INMT-MINDY4 INO80 INO80B INO80B-WBP1 INO80C INO80E INPP4A INPP5B INPPL1 INSIG1 INSIG2 INSM2 INTS10 INTS13 INTS3 INTS4 INTS7 INTS9 IPMK IQCB1 IQCF1 IQGAP3 IRF2BP2
ISCA1 ISCA2 ISG20 ISG20L2 ISL2 ISOC2 IST1 ITFG1 ITGA3 ITGA7 ITGAE ITGAV ITGB2 ITGB8 ITIH4 ITPKC IVNS1ABP JAG1 JARID2 JHY JKAMP JMY JOSD2 JPT2 JPX
KAT6A KAT8 KATNAL1 KATNB1 KBTBD7 KCNA1 KCNA3 KCNAB2 KCNAB3 KCNF1 KCNJ12 KCNJ13 KCNK15 KCNMB2 KCNMB4 KCTD10 KCTD11 KCTD16 KCTD20 KCTD9 KDM4A KDM5C KDM6A KDM8 KDSR
KEAP1 KEL KERA KHDC4 KHDRBS1 KHDRBS2 KHNYN KHSRP KIAA0319L KIAA0408 KIAA0513 KIAA0825 KIAA1549L KIF18A KIF20B KIF23 KIF3A KIFBP KIZ KLC1 KLF11 KLF12 KLF6 KLHL1 KLHL13
KLHL15 KLHL2 KLHL21 KLHL24 KLHL25 KLHL28 KLHL3 KLHL33 KLHL36 KLHL38 KLHL4 KLHL40 KLHL41 KLK7 KLRD1 KMT2E KNTC1 KPNA4 KPNB1 KRAS KRCC1 KRT10 KRT15 KRT31 KRT38
KRT39 KRT5 KRT6C KRTAP13-2 KRTAP2-1 KRTAP2-4 KRTAP22-1 KRTAP3-3 KRTAP4-11 KRTAP4-12 KRTAP4-2 KRTAP4-5 KRTAP4-6 KRTAP4-7 KRTAP4-8 KRTAP4-9 KRTAP6-2 KRTCAP2 KY L3HYPDH LACC1 LAMA4 LAMA5 LAMC1 LAMTOR5
LANCL1 LANCL2 LAPTM4A LARP1B LARP4 LARS2 LASP1 LBR LCA5 LCK LCLAT1 LCMT1 LCOR LCTL LDB1 LDHA LDLRAD3 LEMD1 LENG1 LEPR LEPROT LETM1 LETM2 LGALS1 LGALS17A
LGALS3 LGI3 LIMCH1 LIMS1 LIN52 LIN54 LIN7A LINC00102 LINC00114 LINC00161 LINC00173 LINC00242 LINC00265 LINC00312 LINC00320 LINC00324 LINC00410 LINC00474 LINC00589 LINC00596 LINC00862 LINC01011 LINC01546 LINC01555 LINC01621
LINC02389 LINC02693 LINC02694 LINC02716 LINC02817 LINC02870 LINC02875 LINC02909 LINC02913 LINC03033 LINC03042 LIX1L LLPH LMAN1 LMBR1 LMBRD2 LMCD1 LMNA LMNTD1 LMO4 LMO7 LMOD1 LMTK2 LNP1 LNPEP
LNPK LOC100126784 LOC100128682 LOC100129034 LOC100129518 LOC100129917 LOC100130093 LOC100130264 LOC100130331 LOC100130872 LOC100130880 LOC100130992 LOC100132781 LOC100132891 LOC100133286 LOC100192426 LOC100240734 LOC100271832 LOC100287036 LOC100287632 LOC100288069 LOC100288846 LOC100289361 LOC100289650 LOC100379224
LOC100505478 LOC100505658 LOC100505795 LOC100506023 LOC100506083 LOC100506085 LOC100506178 LOC100506314 LOC100506713 LOC100506746 LOC100506804 LOC100507156 LOC100507250 LOC100507373 LOC100507577 LOC143666 LOC145783 LOC150776 LOC151475 LOC152225 LOC153684 LOC154872 LOC221122 LOC253573 LOC257396
LOC284009 LOC284023 LOC284080 LOC284865 LOC286059 LOC286238 LOC339593 LOC401463 LOC440028 LOC441204 LOC642236 LOC642852 LOC643339 LOC643542 LOC643733 LOC644656 LOC644838 LOC645434 LOC645513 LOC646626 LOC646862 LOC646903 LOC646999 LOC647323 LOC648987
LOC653513 LOC727896 LOC728175 LOC728730 LOC728743 LOC729506 LOC729609 LOC729739 LOC729970 LOC730159 LOC730668 LOC731424 LOC90246 LOC90834 LOC91450 LOX LOXL3 LPAL2 LPAR1 LPAR6 LPCAT1 LPIN3 LPL LPP LPP-AS2
LRCH3 LRFN5 LRIF1 LRIG2 LRIG3 LRP12 LRP1B LRP4 LRP8 LRR1 LRRC25 LRRC28 LRRC3C LRRC4 LRRC46 LRRC47 LRRC4C LRRC52 LRRC58 LRRC8B LRRFIP2 LRRIQ1 LRRK2 LRRN3 LRRTM2
LRTOMT LSM14A LSM6 LSMEM1 LTB4R LTB4R2 LTBP1 LTN1 LUC7L LUC7L2 LURAP1 LURAP1L LUZP1 LUZP2 LY6H LY6K LY96 LYPLA1 LYPLA2 LYPLAL1 LYRM1 LYRM2 LYRM7 LYVE1 LYZL1
LYZL2 MAD1L1 MADD MAF MAF1 MAFG MAFG-AS1 MAG MAGEA12 MAGEH1 MAGI2 MAGI2-AS3 MALAT1 MALSU1 MANBA MANEA MANSC4 MAP1A MAP1LC3B2 MAP2K3 MAP2K4 MAP2K5 MAP2K6 MAP3K11 MAP3K3
MAP4 MAP4K3 MAPK1 MAPK13 MAPK1IP1L MAPK3 MAPK6 MAPK8 MAPKBP1 MAPRE3 MARCHF4 MARCHF5 MARCHF7 MARCKS MARF1 MARK3 MARS2 MASP1 MAT2B MATN1 MATR3 MBD1 MBLAC2 MBNL2 MBOAT1
MCAM MCAT MCC MCM2 MCM3AP MCM7 MCMBP MCTS2 MDC1 MDM2 ME1 MED22 MED27 MED4 MED8 MEF2D MEGF9 MEIOB MEIS2 MELTF MEN1 MEOX1 MEPCE MEPE MERTK
MESTIT1 MET METTL1 METTL13 METTL15 METTL18 METTL3 METTL5 METTL6 METTL9 MEX3B MFAP1 MFAP2 MFAP3 MFAP4 MFSD11 MFSD12 MGAT4C MGAT5 MGC15885 MGLL MGME1 MGST3 MIA2 MIAT
MICAL1 MICAL2 MID2 MIDEAS MIDN MIEN1 MIIP MIMS1 MINDY1 MINDY2 MIOS MIPEP MIR1-2 MIR106A MIR106B MIR1178 MIR1228 MIR1249 MIR125B2 MIR1277 MIR128-1 MIR1288 MIR1296 MIR1298 MIR130A
MIR133A1 MIR141 MIR1468 MIR148A MIR148B MIR155 MIR181A2HG MIR18B MIR1915 MIR1915HG MIR193B MIR1973 MIR199A1 MIR199A2 MIR19B2 MIR200C MIR20B MIR21 MIR2110 MIR2117 MIR22 MIR222 MIR22HG MIR2392 MIR23C
MIR25 MIR296 MIR298 MIR29A MIR29B1 MIR30A MIR30C1 MIR31 MIR3130-1 MIR3130-2 MIR3148 MIR3157 MIR3158-1 MIR3158-2 MIR3170 MIR3175 MIR3187 MIR3198-1 MIR3198-2 MIR31HG MIR330 MIR3620 MIR363 MIR3651 MIR3652
MIR365A MIR3660 MIR3661 MIR3666 MIR3667HG MIR3678 MIR3679 MIR374A MIR3911 MIR3917 MIR3921 MIR3924 MIR3926-1 MIR3926-2 MIR3936 MIR3973 MIR3978 MIR4253 MIR4268 MIR4271 MIR4282 MIR4320 MIR4424 MIR4435-1 MIR4435-2
MIR4439 MIR4440 MIR4449 MIR4466 MIR4472-2 MIR4478 MIR4492 MIR4497 MIR4499 MIR449C MIR4503 MIR4505 MIR4518 MIR4522 MIR4531 MIR4536-1 MIR4636 MIR4657 MIR4669 MIR4693 MIR4698 MIR4705 MIR4710 MIR4716 MIR4727
MIR4733 MIR4734 MIR4738 MIR4754 MIR4755 MIR4759 MIR4764 MIR4781 MIR4784 MIR4794 MIR4798 MIR4799 MIR4803 MIR484 MIR486-1 MIR545 MIR548A3 MIR548AI MIR548AJ2 MIR548AL MIR548F1 MIR548N MIR548Q MIR549A MIR558
MIR569 MIR570 MIR573 MIR580 MOSMO MYG1 NIBAN1 NIBAN2 NMRAL2P NOCT NOP53 PABIR1 PABIR3 PALM2AKAP2 PCOTH PGCKA1 PKD1L1-AS1 PRDM10-DT PRECSIT PSMA3-AS1 PSME3IP1 PUM3 QTMAN RAB5IF RESF1
RETREG2 RETREG3 REX1BD RFLNA RIDA RIPOR3 RLIG1 RTL10 RUMY2 SACK1E SAMTOR SAXO6 SELENOI SHISAL1 SHLD2 SLC33A2 SLC49A3 SLC60A2 SLEAR SLF1 SPEN-AS1 SPINDOC SPMIP5 STMP1 TASOR2
TCIM TENT5A TENT5C TLCD3A TMEM268 TMT1A TOGARAM1 TSLIG2 TSLIG3B USF3 UTP25 UTP4 VPS26C VPS35L WASHC4 WDR97 ZNF22-AS1 ZNF473CR

Gene list: MAFK_IMR-90_hg19_1
